Organism: Gallus gallus
Source: Gene Ontology annotations
Aspect: cellular component
Evidence codes: IBA biological aspect of ancestor; IDA direct assay; IEA electronic annotation; ISS sequence or structural similarity

Genes annotated directly (8):
- TOP2A (topoisomerase (DNA) II alpha): located in, IDA PMID:2985625; IDA PMID:3025219
- MKI67 (marker of proliferation Ki-67): is active in, IBA
- HMGB2 (high mobility group box 2): located in, IEA; ISS
- CDCA2 (cell division cycle associated 2): is active in, IBA
- RAD51 (RAD51 recombinase): located in, ISS; IEA
- NCAPG (non-SMC condensin I complex subunit G): is active in, IBA | located in, IEA
- FANCD2 (Fanconi anemia complementation group D2): is active in, IBA
- SMC2 (structural maintenance of chromosomes 2): located in, IEA | is active in, IBA

Genes annotated directly: located in, IEA (13):
- NEK2 (NIMA related kinase 2)
- RIF1 (replication timing regulatory factor 1)
- BAZ1B (bromodomain adjacent to zinc finger domain 1B)
- AKAP8 (A-kinase anchor protein 8-like)
- SMARCA5 (SWI/SNF related, matrix associated, actin dependent regulator of chromatin, subfamily a, member 5)
- NCAPD2 (non-SMC condensin I complex subunit D2)
- TOP3B (topoisomerase (DNA) III beta)
- SGF29 (SAGA complex associated factor 29)
- RPA1 (replication protein A1)
- CHAMP1
- LIG4 (DNA ligase 4)
- CTCF (CCCTC-binding factor)
- CDK2 (cyclin dependent kinase 2)

Further genes annotated to more specific terms (164):
HORMAD1, A0A8V1A0G1, TRAPPC12, NSMCE4A, PSEN1, NUP85, RAD50, CBX5, CENPO, CDT1, BRCA1, SPC25, CHMP3, SPDL1, TEX11, ZNF207, A0A8V0YA49, LRWD1, FBXW11, TP53BP1, DCTN1, SMC6, CENPC, SUN2, RANGAP1,
CENPT, SKA1, CHMP2A, ZWILCH, KIF18A, CHMP5, DYNC1LI2, SMC3, PLK1, RCC1, DCTN2, H2AX, AURKB, H3-3B, NSMCE2, CENPI, LOC121108481, NCAPD3, CENPE, CHMP4C, NUP43, NCAPG2, SYCE3, CENPA, CENPL,
NSL1, CENPK, LRPPRC, BLM, DSN1, CENPU, SIN3A, CLASP2, SYCE2, RAD21L1, ADD3, CENPH, A0A8V0XNL9, TEX14, BIRC5, AHCTF1, RSPH1, FKBP6, DMC1, DYNC1LI1, NDEL1, LOC424111, RNF212, HNRNPU, MIS12,
SMC4, PINX1, INCENPL, NDC80, A0A8V0ZUU8, AGO3, PRPF4B, SKA3, INCENP, NDE1, SMC5, LOC107053365, ORC2, MEI4, RAD9A, KAT2B, CHEK1, NUF2, RRS1, HSPA2, KNSTRN, CHMP1B, BUB1B, CENPP, HORMAD2,
PLK2, SKA2P1, ITGB3BP, RAD21, BUB1, GPATCH11, NUP133, RASSF2, ZW10, TEX12, BUB3, TOPBP1, SYCP3, SEH1L, CCDC36, SYCP1, MTBP, PSEN2, NUP107, SGO2, KNTC1, PSMC3IP, XPO1, CEBPB, DYNC1I1,
LOC776720, MEIKIN, SPOUT1, NAIF1, PLK3, SHOC1, FBXO28, CDX2, PHF2, SS18L1, TTK, MEAF6, LOC768589, SGO1, HSF1, ANAPC16, NIFK, MAD2L1, CENPS, CENPW, NUP98, APC, HUS1, BRCA2, NOL6,
FIRRM, CHMP7, CENPQ, RAD9B, CENPM, ZNF276, SMC1B, ATRX, NSMCE1, MAD1L1, TPR, CENPF, CHMP2B, PAFAH1B1

GO term: condensed chromosome
A highly compacted molecule of DNA and associated proteins resulting in a cytologically distinct structure.
Identifier: GO:0000793
Parent terms: is a chromosome
Child terms with annotated genes: condensed chromosome, centromeric region (118); condensed nuclear chromosome (53); Smc5-Smc6 complex (5)
